Organism: Danio rerio
Source: Gene Ontology annotations
Aspect: cellular component
Evidence codes: IBA biological aspect of ancestor; IEA electronic annotation; ISS sequence or structural similarity

Genes annotated directly (4):
- kcna1a (potassium voltage-gated channel subfamily A member 1a): is active in, IBA
- kcna1b (potassium voltage-gated channel subfamily A member 1b): is active in, IBA
- ncmap (non-compact myelin associated protein): located in, IEA
- sirt2 (sirtuin 2 (silent mating type information regulation 2, homolog) 2 (S. cerevisiae)): located in, ISS

GO term: paranode region of axon
An axon part that is located adjacent to the nodes of Ranvier and surrounded by lateral loop portions of myelin sheath.
Identifier: GO:0033270
Synonyms: paranode
Parent terms: is a cellular anatomical structure; part of main axon
